# Human adenovirus 46 fiber

Organism: Homo sapiens
Source: Enrichr library Virus-Host PPI P-HIPSTer 2020
Set type: human proteins that interact, or are predicted to interact, with a virus or viral protein
Resource: http://phipster.org/

Genes (164):
ASB11, STAT3, TANC2, ANKK1, VSIG8, NFKBIA, FN1, TTN, PLA2G6, HACE1, INVS, ANKRD66, ANKS1A, CASKIN2, FASLG, APP, ICOSLG, ANKRD17, BAG3, IBTK, ASB6, ANK1, VTCN1, ABTB2, UACA,
NFKB2, CDKN2A, TANC1, TNNI3K, POTEG, POTEI, ANKRD20A1, ANKRD37, NFKBIE, SMAD3, NECTIN3, EHMT1, UBC, AGAP1, ASB15, VCAM1, TNKS2, PPP1R27, KAZALD1, POTEF, EHMT2, ANKRD55, ANKRD20A8P, BRCA1, ZDHHC13,
ANKRD63, ANKRD6, ANKRD30A, RIPK4, ANKRD49, POTEJ, FANK1, ANKRD52, GRB2, PPP1R16A, USH1G, BARD1, CSNK2A1, ANKRD24, ANKS3, TRPA1, ESPNL, ANKRD36B, ANKRD65, ASB12, A8MQB9, POTEE, CASKIN1, ANKRD54, RAD23B,
DTX3, ANKRD1, ANKRD42, ARRB2, ANKRD26, NOTCH2, TONSL, ANKMY2, ILK, BTNL2, ANKEF1, ANKRD27, TEX14, ANKRD44, ASB8, HAPLN4, ESPN, RFXANK, ANKRD20A4P, ANKS1B, ASB1, ITGA4, ASB10, ASB18, TRIM28,
BCAN, ANKRD28, FEM1A, CTTNBP2, MIB1, DAPK1, ANKHD1, TNKS, IGSF8, ANKRD36C, ASB16, DIAPH1, ANKRD33B, ANKRD35, NOTCH1, GABPB2, CAMTA2, NFKB1, ASB13, BCORL1, KIDINS220, ANKRD23, ANKRD50, CLMP, PFAS,
FEM1C, IGSF9B, ATM, ASB7, ANK2, GABPB1, ANKRD19P, ANKRD30B, EZR, CXADR, PPP1R12B, NFKBIZ, SRPK2, ASB5, SRC, A8MYG8, PPP1R16B, ASB4, STAT1, ANKRA2, ANKRD13C, NOTCH4, ANKRD61, CTNNB1, ASB3,
ANKS4B, LRFN3, ANKDD1A, FEM1B, ANKRD16, SUMO2, ASPG, LRIG3, ANKRD60, VSIG4, PPP1R12C, ANK3, ASB14, ANKRD12
